Phenotype: Insomnia
Species: Homo sapiens
Database: Human Phenotype Ontology gene annotations
Description: Persistent difficulty in starting or maintaining sleep, or waking up earlier than desired, despite having adequate opportunities and conditions for sleep.
Identifier: HP:0100785
Synonyms: Difficulty staying or falling asleep; Inability to sleep
Parent terms: is a Sleep disturbance
Child terms with annotated genes: Sleep onset insomnia (10); Maintenance insomnia (4)

Genes with this phenotype in their diseases (72):
- ABCB11 (ATP binding cassette subfamily B member 11): Intrahepatic cholestasis of pregnancy (ORPHA:69665, frequent)
- ABCB4 (ATP binding cassette subfamily B member 4): Intrahepatic cholestasis of pregnancy (ORPHA:69665, frequent)
- ATP7B (ATPase copper transporting beta): Wilson disease (ORPHA:905, occasional); Wilson disease (OMIM:277900, 1/3)
- ATP8B1 (ATPase phospholipid transporting 8B1): Intrahepatic cholestasis of pregnancy (ORPHA:69665, frequent)
- BAZ1B (bromodomain adjacent to zinc finger domain 1B): Williams syndrome (ORPHA:904, frequent)
- BUD23 (BUD23 rRNA methyltransferase and ribosome maturation factor): Williams syndrome (ORPHA:904, frequent)
- CALR (calreticulin): Essential thrombocythemia (ORPHA:3318, frequent)
- CLCNKB (chloride voltage-gated channel Kb): Gitelman syndrome (ORPHA:358, very rare)
- CLIP2 (CAP-Gly domain containing linker protein 2): Williams syndrome (ORPHA:904, frequent)
- CPOX (coproporphyrinogen oxidase): hereditary coproporphyria (OMIM:121300)
- DCTN1 (dynactin subunit 1): Perry syndrome (OMIM:168605)
- DNAJC30 (DnaJ heat shock protein family (Hsp40) member C30): Williams syndrome (ORPHA:904, frequent)
- DNAJC6 (DnaJ heat shock protein family (Hsp40) member C6): Young-onset Parkinson disease (ORPHA:2828, occasional)
- EIF4H (eukaryotic translation initiation factor 4H): Williams syndrome (ORPHA:904, frequent)
- ELN (elastin): Williams syndrome (ORPHA:904, frequent)
- FAM177A1 (family with sequence similarity 177 member A1): neurodevelopmental disorder with white matter abnormalities and gait disturbance (OMIM:621152, 1/3)
- FARS2 (phenylalanyl-tRNA synthetase 2, mitochondrial): Autosomal recessive spastic paraplegia type 77 (ORPHA:466722, occasional)
- FDXR (ferredoxin reductase): multiple mitochondrial dysfunctions syndrome 9B (OMIM:620887, 1/1)
- FKBP6 (FKBP prolyl isomerase family member 6 (inactive)): Williams syndrome (ORPHA:904, frequent)
- GALNT2 (polypeptide N-acetylgalactosaminyltransferase 2): congenital disorder of glycosylation, type iit (OMIM:618885, 6/7)
- GTF2I (general transcription factor IIi): Williams syndrome (ORPHA:904, frequent)
- GTF2IRD1 (GTF2I repeat domain containing 1): Williams syndrome (ORPHA:904, frequent)
- GTF2IRD2 (GTF2I repeat domain containing 2): Williams syndrome (ORPHA:904, frequent)
- GUK1 (guanylate kinase 1): mitochondrial DNA depletion syndrome-21 (OMIM:621071, 1/4)
- HCRT (hypocretin neuropeptide precursor): Narcolepsy type 2 (ORPHA:83465, very frequent)
- HEXB (hexosaminidase subunit beta): Sandhoff disease, juvenile form (ORPHA:309162, occasional)
- HLA-DQB1 (major histocompatibility complex, class II, DQ beta 1): Narcolepsy type 2 (ORPHA:83465, very frequent)
- HLA-DRB1 (major histocompatibility complex, class II, DR beta 1): Narcolepsy type 2 (ORPHA:83465, very frequent)
- HMBS (hydroxymethylbilane synthase): Acute intermittent porphyria (ORPHA:79276, occasional)
- HTRA2 (HtrA serine peptidase 2): Young-onset Parkinson disease (ORPHA:2828, occasional)
- HTT (huntingtin): Huntington disease (ORPHA:399, occasional)
- JAK2 (Janus kinase 2): Essential thrombocythemia (ORPHA:3318, frequent)
- KAT6A (lysine acetyltransferase 6A): autosomal dominant intellectual disability-craniofacial anomalies-cardiac defects syndrome (OMIM:616268, 1/4)
- LIMK1 (LIM domain kinase 1): Williams syndrome (ORPHA:904, frequent)
- LRRK2 (leucine rich repeat kinase 2): Young-onset Parkinson disease (ORPHA:2828, occasional)
- MARK2 (microtubule affinity regulating kinase 2): autosomal dominant intellectual developmental disorder 76 (OMIM:621285, 1/2)
- MCCC1 (methylcrotonyl-CoA carboxylase subunit 1): 3-methylcrotonyl-CoA carboxylase 1 deficiency (OMIM:210200, 1/1)
- MEN1 (menin 1): Insulinoma (ORPHA:97279, occasional)
- METTL27 (methyltransferase like 27): Williams syndrome (ORPHA:904, frequent)
- MPL (MPL proto-oncogene, thrombopoietin receptor): Essential thrombocythemia (ORPHA:3318, frequent)
- NAGS (N-acetylglutamate synthase): Hyperammonemia due to N-acetylglutamate synthase deficiency (ORPHA:927, occasional)
- NCF1 (neutrophil cytosolic factor 1): Williams syndrome (ORPHA:904, frequent)
- NEUROG1 (neurogenin 1): cranial dysinnervation disorder, congenital, with absent corneal reflex and developmental delay (OMIM:620469, 1/1)
- NOL3 (nucleolar protein 3): myoclonus, familial, 1 (OMIM:614937, 10/11)
- NR1H4 (nuclear receptor subfamily 1 group H member 4): Intrahepatic cholestasis of pregnancy (ORPHA:69665, frequent)
- PARK7 (Parkinsonism associated deglycase): Young-onset Parkinson disease (ORPHA:2828, occasional)
- PDE2A (phosphodiesterase 2A): intellectual developmental disorder with paroxysmal dyskinesia or seizures (OMIM:619150, 1/2)
- PINK1 (PTEN induced kinase 1): Young-onset Parkinson disease (ORPHA:2828, occasional)
- PODXL (podocalyxin like): Young-onset Parkinson disease (ORPHA:2828, occasional)
- PPP2R5C (protein phosphatase 2 regulatory subunit B'gamma): Houge-Janssens syndrome 4 (OMIM:621185, 1/2)
- PRKN (parkin RBR E3 ubiquitin protein ligase): Young-onset Parkinson disease (ORPHA:2828, occasional)
- PRNP (prion protein (Kanno blood group)): Inherited Creutzfeldt-Jakob disease (ORPHA:282166, frequent); Fatal familial insomnia (ORPHA:466, very frequent); fatal familial insomnia (OMIM:600072, 13/15)
- RFC2 (replication factor C subunit 2): Williams syndrome (ORPHA:904, frequent)
- RNU5B-1 (RNA, U5B small nuclear 1): neurodevelopmental disorder with seizures and joint laxity (OMIM:621302, 1/1)
- SH2B3 (SH2B adaptor protein 3): Essential thrombocythemia (ORPHA:3318, frequent)
- SLC12A3 (solute carrier family 12 member 3): Gitelman syndrome (ORPHA:358, very rare)
- SLC25A13 (solute carrier family 25 member 13): Citrullinemia type II (ORPHA:247585, occasional)
- SLC2A3 (solute carrier family 2 member 3): Huntington disease (ORPHA:399, occasional)
- SNCA (synuclein alpha): Young-onset Parkinson disease (ORPHA:2828, occasional)
- STUB1 (STIP1 homology and U-box containing protein 1): spinocerebellar ataxia 48 (OMIM:618093)
- STX1A (syntaxin 1A): Williams syndrome (ORPHA:904, frequent)
- SYNJ1 (synaptojanin 1): Young-onset Parkinson disease (ORPHA:2828, occasional)
- TBL2 (transducin beta like 2): Williams syndrome (ORPHA:904, frequent)
- TET2 (tet methylcytosine dioxygenase 2): Essential thrombocythemia (ORPHA:3318, frequent)
- TMEM270 (transmembrane protein 270): Williams syndrome (ORPHA:904, frequent)
- TP53 (tumor protein p53): Essential thrombocythemia (ORPHA:3318, frequent)
- TUBB3 (tubulin beta 3 class III): Cortical dysgenesis with pontocerebellar hypoplasia due to TUBB3 mutation (ORPHA:300570, occasional)
- UCHL1 (ubiquitin C-terminal hydrolase L1): Young-onset Parkinson disease (ORPHA:2828, occasional)
- VPS13C (vacuolar protein sorting 13 homolog C): Young-onset Parkinson disease (ORPHA:2828, occasional)
- VPS37D (VPS37D subunit of ESCRT-I): Williams syndrome (ORPHA:904, frequent)
- YY1 (YY1 transcription factor): Insulinoma (ORPHA:97279, occasional)
- ZNF365 (zinc finger protein 365): Narcolepsy type 2 (ORPHA:83465, very frequent)

Further genes annotated to more specific terms (13):
- CHD8 (chromodomain helicase DNA binding protein 8)
- LRRC7 (leucine rich repeat containing 7)
- PI4K2A (phosphatidylinositol 4-kinase type 2 alpha)
- TM2D3 (TM2 domain containing 3)
- PRR12 (proline rich 12)
- CRY1 (cryptochrome circadian regulator 1)
- SATB1 (SATB homeobox 1)
- KMT5B (lysine methyltransferase 5B)
- JKAMP (JNK1/MAPK8 associated membrane protein)
- KICS2 (KICSTOR subunit 2)
- GNS (glucosamine (N-acetyl)-6-sulfatase)
- TRA2B (transformer 2 beta homolog)
- FBXO11 (F-box protein 11)
